pyruvate dehydrogenase complex
Mus musculus, Gene Ontology annotations

A multi-enzyme complex that catalyzes the oxidative decarboxylation of pyruvate to form acetyl-CoA. The complex comprises multiple copies of three enzymes referred to as E1, E2 and E3: pyruvate dehydrogenase (E1, which may be a homodimer or a heterotetramer of two alpha and two beta subunits, depending on species), dihydrolipoamide S-acetyltransferase (E2), and dihydrolipoamide dehydrogenase (E3). Additional proteins may also be present.

Identifier: GO:0045254
Synonyms: pyruvate dehydrogenase complex (lipoamide)
Parent terms: is a alpha-ketoacid dehydrogenase complex; is a acetyltransferase complex
Aspect: cellular component
Evidence codes: IBA biological aspect of ancestor; IDA direct assay; IEA electronic annotation; IMP mutant phenotype; ISO sequence orthology; ISS sequence or structural similarity; TAS traceable author statement

Genes annotated directly (8):
- Dlat (dihydrolipoamide S-acetyltransferase): part of, TAS PMID:12108679; IEA; ISO; IBA
- Dld (dihydrolipoamide dehydrogenase): part of, IMP PMID:9405644; ISO; ISS; IEA
- Pdha1 (pyruvate dehydrogenase E1 alpha 1): part of, ISS; IBA; ISO; IEA
- Pdha2 (pyruvate dehydrogenase E1 alpha 2): part of, ISS; IBA; ISO; IEA; 1 more
- Pdhb (pyruvate dehydrogenase (lipoamide) beta): part of, ISS; IBA; ISO; IEA; 1 more
- Pdhx (pyruvate dehydrogenase complex, component X): part of, IEA; ISO; IBA; ISO PMID:25525879
- Pdk1 (pyruvate dehydrogenase kinase, isoenzyme 1): part of, IDA PMID:22195962; ISO
- Pdk2 (pyruvate dehydrogenase kinase, isoenzyme 2): part of, IDA PMID:21190881; ISO
